Experiment (factor, PMID, method, cell type, species): HOXB7 26014856 CHIPSEQ BT474 HUMAN
Species: Homo sapiens
Database: ChEA3, literature ChIP-seq library
Content: genes bound by the factor in one published ChIP-seq study

Putative targets (1820):
CSNK1D PRELID3A MAGEF1 GNAI1 ZNF639 COL23A1 ACSL1 CD55 CCDC158 AGXT2 GTF2E1 RNF19A KRT15 S1PR3 NIPAL2 MLPH NRBF2 ZNF253 ARHGEF19 SEMA5A SEMA3C IFT81 MMP15 FAM8A1 CDON
GTF2I EXOSC10 EIF2A RUFY1 DLG1 SLC36A4 PEDS1 KIAA2013 ANKRD31 PLXNA2 AGAP4 ANXA13 ARMC9 FCHSD2 PAIP2 IL10RA NADK SOCS5 VMA22 BAD SLC2A10 ATP11C CKMT2 ZNF492 LRRC41
NACA4P GNA12 HTR3C DHDDS TCN1 STAG3L4 GCC2 GGTLC2 IGFBPL1 TMEM26 PDE2A PATJ NUP133 FHAD1 YJU2 DCAKD RPL11 STYK1 HTR1A MRGPRD DNER TMIGD1 NOTCH2NLA CHI3L1 IFNL1
PRSS45P HSPA4 XAB2 NCOA6 LATS1 MBIP SNW1 DPYSL3 VPS29 CTHRC1 BFSP1 NEUROD2 MYORG ABCB10 FAM169A TM4SF4 LDHA RNF125 TRNT1 PROCA1 MIR944 POU5F1B IHO1 MANBAL WDR19
TSLIG3A SKP1 AOC1 ZNF212 RASGEF1A KLHL35 SULT2B1 ACTN1 ZFYVE1 SLC8B1 SELL ST6GALNAC3 ACADL RALGAPA1 HSDL2 BCL11B PKNOX1 AVEN SNORD12 NCOA3 SMIM43 HS3ST4 CASP8 PBK KCTD1
MPHOSPH6 KCNT2 MXRA7 TRIM56 SIRT2 HJV PPFIBP1 HMGCLL1 PHACTR2 SLC26A7 OR11H1 JAG1 DLG3 QSOX2 ERGIC1 MED24 GPR151 ARNT2 PLEKHA6 ZBTB37 BICDL1 ATOH7 BZW2 COG7 SELENOT
DPY19L2P1 C9 IL18 TBL1X ADNP RAB34 FAP ZNF227 ZNF560 IFFO2 BTLA ELAVL3 APOBEC3F PTCHD1 TMEM214 TBC1D29P CACNA1C KPNA3 CRP ZC3H12B MS4A7 MAK CROCCP3 TTC39A PLEKHN1
VAX1 DNAJB7 GOLGA6D FAM171A1 HSD17B13 MIR1471 GRB7 NDUFB11 PPP2R1B SDHB SELP PHLPP2 ENGASE SCGB3A1 UBE2QL1 DLGAP1-AS1 PDCD11 NAA20 TPST1 ADPGK CYB5R5 MIR21 PCP4 IGSF10 PHKA2
LRRTM2 CES3 SNAI1 SLC29A2 ID1 SCARB1 BCORP1 TOE1 YWHAB PNMA1 TKFC MACROH2A2 KCNA5 SLC44A2 CCNI RPS10 MKNK1 SNORA11B SYNE2 YIPF2 PLAC1 THADA FAM74A1 MUC4 ZMYND8
PDK2 MIR941-1 PCBD2 KAT2B VSX1 ZNF846 GZMB HOMEZ SKA1 UNC5CL SNORA71B MTA1 KPNB1 PLEKHB2 RABGEF1 NKTR PTH2R ACBD6 CRLS1 RNF187 RMND1 MFN1 AZGP1 CDK5R2 PDGFRL
ROS1 EXT1 DHX37 STK38L ZNF347 AP1AR TRPM1 ABCA13 SAA1 PPARGC1A FAM180A G6PC3 JPX TNK2 MS4A1 H4C16 ZNF30 IER5 SUMO2 POLI COMMD7 RGPD3 DNASE1 SUPT7L ZBED2
RPF2 CCL4 EPRS1 NKX2-2 NLRC5 SHISA2 KLHDC4 TCF3 NPEPPS DEFB109A CFAP58 SSX5 HERC5 TUBGCP6 HSPB1 RPS6KA5 TFAP4 SRCIN1 WASH3P ING3 COL13A1 ZNF629 ITGB1BP1 YWHAEP7 GSK3A
TP53INP2 ST20 PLEKHF2 PRLR PLA2G2C HCST TGM7 NFYB CLSTN1 FANCA GREB1 AIFM2 TRPS1 PHOSPHO1 CCDC63 RNF168 MIR101-2 CDCA8 ZER1 VPS11 CLN3 P2RY2 NIPSNAP3B TVP23B OTX1
FRG2 SELPLG TMEM164 RRN3P1 NOG CDC73 LINC01194 TMEM71 LAMC2 PRG3 PCBD1 VSX2 ZNHIT3 ZNF354A OR10H5 PEX26 HMGB3 ABCC3 DPP6 SNN ESRP1 TGM4 LDHAL6A CACNG4 GPR84
SLTM KLF2 ZNF541 IL4R SCARNA6 CFAP92 ROR2 EHF MRPL28 TMEM63A PDCD6 CNOT2 ZNF776 OR4C15 PARD6B WDFY4 IL12RB2 OTOA GRB2 CDC25A SNORA59A IRAK2 TAB3 ASMT RBM23
MIR744 ADGRE5 STK4 SCGB1D2 SH2D5 ETV6 SUFU SETX CACNG2 AKAP1 PDCD5 EPS15L1 S1PR2 EPHB1 CDK5R1 XKR5 RYK CHML IL12A DENND1B USP36 CLK3 CTH API5 ANKFN1
MIR1200 RGS8 MIR185 NFKB2 TPTE MED12L APAF1 SHF LINS1 POM121 TMEM50B NCOA7 CDKN2AIP SNTA1 GAS7 KIZ TPTE2 TMEM106B CSE1L HLA-DQB1 ART4 CMA1 CT62 ATF6B SLC16A6
RAB8B MIR33B LRRC31 ADIPOQ TMEM207 DIO2 SLCO2B1 UTRN REPS2 NKX6-2 SYCP3 RANGRF EFHC1 GTF2E2 SNORA66 FAM24A BOD1L2 TLE6 IER2 MTERF4 REXO1L2P CLSTN2 EDEM1 TBC1D3F ISCA2
LITAF TNRC6B USP7 HDAC11 LRRC10B LINC00111 RAPH1 CHFR DPY19L2P4 GRP OSBP2 TGFB3 DUSP1 ACSL3 NFIC FAM111A BBS10 GZMA OR2S2 MACROD1 RPLP0 PXMP4 B4GALT6 ERF SPZ1
UBE4B FGFR1 CDH7 SEMA6B CYRIA GPR141 C5orf63 ZNF404 ARG1 ZSCAN31 ARHGAP28 PPP1R7 HOXC13 SHB MED18 THAP1 ANKRD33B SERINC4 VCX3B CTSD KRT37 LMO1 DIO3OS CAMK2G PHACTR4
PDE6A RBMX ARMC7 CYP7A1 CHAD OR4Q3 GPR176 XYLT2 MAEA SCN1B SUMF2 SAXO6 AFF1 SLC35A4 EMP1 CLDN7 PISD PYROXD1 TRAF5 TMEM45B C5 SIDT1 DMRT1 MSH3 BCKDHB
MALAT1 AFAP1 MICU3 TMEM156 TBC1D3H MTHFD2 NDUFB8 UBC SH2D3C SAT1 CLTC AK3 PYY2 TP53 EGFLAM CST8 DDIT4 CD7 IRX4 CLK4 CBLB OBP2A SIRAL1 UBE2G1 CDCA3
RRN3P2 ACSM1 MIR505 POLR1HASP HMOX1 GINS4 MYBL2 NBPF15 PEF1 AIMP1 PDPR SLCO5A1 KANK2 MYEOV GOLM2 SOCS7 SDR16C6P EEF1A1 TIMCC CD1B DLG5 KMT2E PEX6 SRBD1 NIBAN2
ST3GAL2 MIR15A GLB1L3 CYP3A43 ZNF546 BRI3BP EIF3B SPACA4 GCSAM ZNF713 CYP4F8 FKBP1A VGLL3 ZNF544 DNMT3A PHTF2 TM4SF18 TTLL7 CDC27 EHD2 FZD10 OBSL1 RTKN2 CDH17 PTGES3
MSH6 NUDCD3 EFNA1 TSHZ3 CLEC3B POMC CACYBP ATL2 NCRUPAR ZNF485 GNG4 MIR214 USP42 FBXO32 P2RX4 CPA1 VPS13D SCRN1 SPANXN5 FOLR3 SERPINE1 SPO11 LUC7L3 FAM53A COMMD2
METTL2B ACSBG1 ALG5 MTDH S100G ZNF232 GPR179 SLC25A13 PRELP PITPNM2 KRT18 TCEA3 BPTF RLBP1 TMPRSS4 THAP12 MIR30C2 TMEM106C SULF2 DUS4L MIR211 CFAP73 ASRGL1 PACSIN3 ZBTB46
STK31 IRF2BP2 MLXIPL GPC4 PSME4 DOK5 HTR7P1 QRICH1 MSC CSNK1A1 POFUT1 CHD9 AFF4 PPM1B ANKLE2 ZNRF4 CERS4 MAP2K2 WASF2 OC90 RAB1A XCL1 ARGFX TSPYL2 AGA
XIRP1 BIN3-IT1 ENPP3 TMED3 TRIM5 PCDHB2 BCL2L13 ZNF788P SLC38A11 ABHD11 SMO NEMF PTHLH MOS SLC23A2 ZNF594 GSTP1 PLK3 LHB CSTF2T UPK3BL1 TRIM27 DDX27 PRR25 EBAG9
OSGEP SARS2 AKAP14 FUNDC2P2 GIMAP1 COL1A2 ZNF518B NDUFAB1 GPRC5D NLRP7 AQP3 AGAP5 TM4SF19 URAD CLEC4A SSR2 PMS2P11 ZNF595 LINC00905 EEIG2 RNF115 STX10 EFNA3 CRYBG2 CEBPB
CSNK2A3 EIF5AL1 CCR4 E2F6 MAP3K2 CDC42BPA TBC1D8 SLC39A2 GLT8D2 CYP24A1 ZNF605 CIZ1 PF4 EPHA6 CDCP1 PLEKHB1 DNAJC13 ATP13A3 SCAMP5 PDHA1 CFAP70 TBC1D3P2 ARGLU1 NPVF KCNIP1
ATP23 PUS7 MIR613 UBE2Z ZNF75A HMGN2 ST8SIA2 PPIAL4E ZC3H12D RARS2 DHX32 MIR943 CNFN NGFR MYO6 OTUD1 EPG5 ZNF292 WDR41 AGR2 U2SURP SRRM5 PKIA RNF141 CASS4
KCTD15 TBC1D10B KDM5D PEX5L SULT1C4 BIN1 MMP24 ARL4D NMD3 MAN2B1 HFM1 CPQ SPARC NCCRP1 MBTPS1 VEPH1 TFRC TAS1R3 PON3 ZNF83 ZNF559 SLC6A17 UQCR10 CACNB1 FAM86C1P
PLEKHF1 SIN3A OR2T12 FRMD3 CUEDC1 HYAL6P ZNF709 ASIC2 SERPINB12 RCBTB1 ITLN2 POLR1B MAP1LC3B TCEA1 CITED2 COLEC12 AP3B2 OPRPN GTSE1 ACER2 PLCH1 IPCEF1 NUF2 SLC15A1 ADGRG5
PPIL4 EIF3J CBFA2T2 TRIM25 MS4A8 OR4F21 PRCC LAMC1 PLD1 EXO1 VAC14 MAGEB2 C2CD4C PRMT9 PLAAT2 OR1K1 OR2A7 SOS2 ESF1 DYNC2I2 CDK17 CA4 SLC25A24 TSR2 DUSP2
CCDC3 BCAS2 HOXA3 RIPOR3 KPNA5 GDF7 CBX1 SCAMP4 RIPK2 QPCTL PLAAT3 KLF14 SNX2 BCL3 CWF19L2 ALPK1 ARHGEF26 HOXB1 TIMM44 IKBKE ZNF675 CXCL17 TGM3 SKA2 TMEM41B
ZNF264 CD14 L1TD1 SLC25A33 RAD23B TMCO1 MIR2278 ESCO2 SPEN SYVN1 BLTP2 DOC2B UBE3D VWCE NOL10 OR1L1 LY6H IRX3 USP32 COBL USP26 LRRC59 DDI2 TMEM38A RIMS4
QRFPR GATAD2B DET1 IAH1 CTCF HSP90AB1 PLIN2 SNORD111B WWP1 SLC8A2 LNP1 DNAH14 URB2 NPM1 DDX47 GNS BIRC3 NUP42 HELZ MITF ATP1B1 DEFB115 ESCO1 USP1 L3MBTL2
EIF4EBP3 NRG4 YWHAE TTC39B RPL13AP20 CDAN1 DNAH12 VDAC2 QDPR SH3TC2 SCNN1G TBX4 COL6A4P1 APPBP2 MYCL FASN TMX3 GOSR1 RNF4 IGSF6 RNASE3 TUBG1 MSH4 PUDP SFTA2
OR4N3P ANGPTL5 PIP4K2A QRICH2 MAGEB10 RALGAPA2 FRG1BP CLTCL1 ZFAND4 TPD52 NUP155 HS3ST5 IHH ODC1 ITPR2 L1CAM ZNF573 MSN ATP1A2 CUX1 RBL2 PALS1 GRTP1 CYP1B1 OLFML2B
RABGAP1 BAALC VPS13B BAX HMGN3 AKAP6 TIGIT ZNF853 FLOT2 KCNC3 MIR548K ZNF395 KREMEN1 RPL21P44 FLNB SMU1 EFHD1 UBE2B CALML5 SAXO1 RAB6B ASF1B SLC7A14 PAK5 RAB6C
ODAD4 CCDC86 BLOC1S6 ALG14 PROCR CSGALNACT1 AQP1 CBR4 YTHDF2 STOX1 HAO1 HS6ST2 CA10 GIGYF1 ZBTB24 TBX15 MED13 RPL31 PKP2 STK32B MROH1 ZNF770 CEP295 RBM43 ITM2C
TEKTL1 MPZL1 MTX2 TP53TG3 AMZ2P1 ATIC IPPK PIK3R2 CDHR3 LTC4S OR5B17 MIEF1 ZMYM4 ANKRD29 XKR6 RABEP1 TNFSF14 TBC1D3C TBL1XR1 CBFA2T3 FBXO30 TMEM121 XGY2 ACSS3 G3BP1
FTLP10 ARHGAP42 TNFSF4 SESN2 PRRC1 VAX2 MPC1 ARL5C AEBP2 SCARNA22 OAZ2 SLC66A3 KIF27 KCNMB3 SEMA3F GOSR2 CRABP1 DHX34 FRZB SASH1 TLE5 CHRNB1 SVEP1 BCAS1 HVCN1
SLAMF1 TSLIG1 PHF14 SLC29A3 BDH1 TRAPPC12 TAF1B CYP11A1 EVA1A SLC60A1 PLBD2 ECI1 MIR1260A SLC2A3 SLC25A3P1 ZP4 INSM1 NSMF ITPKA B4GALNT2 CCDC162P SLC3A1 GLT8D1 ARMC1 CROCC
XBP1 ITPA NAA25 PLXNA4 DNMT1 CPNE1 TFF2 ENPP5 LMLN PHIP ATG10 GTF2IRD1 KLK12 CUL5 TPCN1 VPS33A ADK NKX1-2 AWAT1 TP63 ZNF12 MIR1295A PTPRM MMD DEFB105A
COX7A1 TPX2 ASB10 WTIP MIR296 CYP7B1 FAM110A EPHX2 TRUB2 AP3S1 POLR3G CNST KCNIP3 TMEM50A CCN4 MIR1262 ENSA ACOT4 ZNF710 PIWIL2 HS3ST1 DEFB104B SLC2A5 SNRPN DEK
FXYD2 TMEM92 RNASE2 TUSC3 FAM120B ITPRIPL2 TMEM51 NOTCH2 MIR1208 ORC5 MELTF AHSG KLHL18 IL34 RIC1 RPL9 COLGALT1 BAG3 CMTM8 CSMD3 CLEC18A CD24 PMEPA1 FGF19 VPS28
RANBP9 ERLIN2 VCP DHRS7 PIP4K2B COX11 SACK1A EPHB6 HES1 MOGAT2 POM121L12 TFAP2C PCGF6 ABHD13 EEF2K RRM2 NCR2 RARG SLC35F5 ZNF229 AVL9 LRATD2 PRKAR1A OGDH SEC61A2
FAM47B WDR87 MIR193B DCAF11 POLR2D FIGNL2 MAL2 GPR18 PLXDC1 TRMT2B ELL RBM44 KIF2A H2AC21 PHAX TSPAN12 SHOX PCTP PKIG CDC42EP4 BCO1 RAD51 GET4 KLHL15 SUB1
TLE3 TMEM60 SLC35G2 U2AF1 RCC1L RNF34 MIR152 DNMBP-AS1 AVPI1 RAB11FIP4 NAB2 FABP6 STYXL2 LRRC37A2 BCCIP IL1R2 ZNF365 ZDHHC9 DDO CC2D1B CTRC STMP1 ZBTB8A GPR22 ARMCX1
FOXD3 CDH10 FMR1 ARSA STIM2 AHCYL1 MAF1 CYP27C1 ST14 AQP11 GUCY2GP ATP5MC1 GJA1 ITGB3 STIP1 NDUFS7 SPINK7 CRYBB2 CD200R1 GSPT1 PTRH2 CTSH TAT THG1L NAT2
SNORD87 HMX1 LRP1 CACNG6 CHPT1 GPLD1 NOM1 CEACAM20 PPIH CRB3 MCCC1 ENTPD1 LAMP2 PDE1A PHB1 SGSM3 SDCCAG8 TUBA1B DOCK9 DENND10P1 UBXN8 RRP8 SLC36A1 CREB1 SRRM4
GML CRYL1 CEP68 NPIPB3 CCL15 KRT39 FXYD5 PPP1R14D CBLN4 SPPL3 LTBP4 TTC33 PGPEP1 MYL12B FANK1 RASAL2 CACNA1B MIER2 SNORD103A HEATR6 KCNJ14 H1-8 GHRH POU6F1 SPATA31D1
FUNDC2 POLE2 GPR83 LINC01816 TOB2 GNA14 ADAMTS16 CEP170P1 PSMA4 AKAP9 CHCHD6 TCERG1 TRIM41 ZBED5 CFL2 CDK5RAP1 TMEM81 FAM9A CRB2 NUTM2D TAB2 USP13 ATP6V1H CHRD PCCA
DDX17 PMM2 FADD CCT6B TCF7 FGF1 INTS4P1 OR2G6 DDHD2 PADI2 DCD PRKD1 LINC00626 ZFP14 ABHD10 HYCC2 OR5H15 PIP4K2C ITGB8 PIGU STARD9 POGLUT1 GPR107 TAFA3 CORO1A
BEND4 SVIL HOXB3 MIR877 COP1 SPRY4 PRR13 TRUB1 ARHGAP6 TOM1L1 PSMC3IP FANCG USP18 NIBAN1 PFN2 MIR598 APOC1P1 NCOA5 LRGUK REXO1L1P GIMAP7 ZNF561 LCN1 DCST2 UCP2
GNG13 EPHB2 BEND7 BTD NCBP2 CLDN3 MIR7-3 EIF4A2 DCK PPIA KCNQ4 CTCFL ANAPC16 LRRC4B GCNT1 ZNF487 SH3BGRL2 MFSD2B ZWINT NELL1 ZBTB9 ACSS2 DGCR6 FTO OTOP1
TBC1D4 TRIM9 TRIM55 VEZF1 SERP1 ZRSR2 TAS2R39 GSDMB SHC1 KIF3C ZFYVE26 PTPN1 BTG2 RREB1 CDYL2 FAM168A RAB22A RNF11 CELA2B CCL27 RAD54B ETNPPL CFAP36 UCHL3 MIR600
SYNM GSTZ1 SHANK1 ADGRL1 MED28 SLC7A5P1 SCARF2 CT47B1 SPOCK3 NDRG3 RARB SDHAF3 TJP3 GRAMD1A USP43 GRHL2 NPAS3 COMTD1 GIMAP4 CYB5B LRP6 NIPA2 GIPC3 TMOD3 LSM12
HYCC1 GLG1 CPAMD8 NOX4 DDX6 NIPBL DNAJA1 TANC1 SNORD17 NIFK CST3 FAM20A SUSD6 BCL7B TMEM131L BMP7 MIR1178 DLX4 PBX1 VCX3A EVPLL BNC1 CALM3 CLEC3A WDR45B
C4BPA PYGB GPER1 BLOC1S4 TMPRSS9 PIK3CA EP300 ABCD4 MYO18B THRAP3 MKRN2 AK2 CITED1 TSC1 BTNL8 ENTPD6 RNASEH1 OPA1 TUB ENTHD1 OXCT1 OR6W1P ANGEL2 YIF1B SNAP23
UBE2Q2 DHCR24 FAN1 KRTAP1-5 RSL1D1 ZNF43 VN1R5 MTOR EIF1AY OR5K1 TMOD1 CCDC140 PLCB1 ZNF592 SPTY2D1 DNAJC5B ZNF676 REST KCNE3 MIR198 ZNF781 GALNT11 MLLT6 AARSD1 MYOF
FAM138D ODAD3 LPL TUBGCP5 PRR15L ST8SIA6 CPSF6 SPATA20 LASP1 ATP5F1EP2 MECP2 TBC1D3B LYZL6 GIMAP6 SKAP1 PDLIM4 TNFAIP2 LBH HOXB9 DCUN1D1 ADCK1 LMAN2L SLC25A37 WNT4 LONP2
MMP20 PLEKHA4 BATF CST7 GPR153 SNRPF SLC25A17 JRKL NFKBIA SLC44A1 RAB2B NID1 TMEM232 DYNLRB1 NTMT2 NLRP11 UBE2N CRX RHOD DAB2 ZNF33B ZNF436 CSF3 PRSS1 MIGA2
FBP2 CFAP52 CEACAM6 SCYL3 HERC4 RXRG CSK HEXIM2 ADAMTS18 MTA3 SEC24A AQP7P2 FBLN7 DHX40P1 MTNR1A PRSS27 AQP8 BHLHE40 B3GAT2 TMC3 ARPC2 USP54 CASTOR2 PIEZO2 CCDC43
MIF4GD MTIF3 BIRC5 NAALADL2 MKLN1 ANPEP ZNF469 JDP2 SLC15A3 NFIL3 E2F3 ZNF621 ASB11 ARHGEF18 FAM184A NSMCE2 RSBN1L RBP7 SSU72 H3-5 GTF2F2 UCMA ACTR10 UBE3A RIPK4
GOLGA6C RSAD1 ACSF2 ZNF41 UBXN10 KBTBD11 PLCG1 CRIP2 FUBP1 LPIN2 NDUFS8 STXBP3 ATP7A IGFBP4 DIAPH1 APBA3 ANKRD40 OLFML1 CABP2 RNF148 CCN5 AKR1A1 ATG2B IQGAP2 MRPS16
CCDC144A ZNF217 MTIF2 CEMIP TERT MMP10 FOXK1 CCL21 REV1 STK11 SYNDIG1L HIBADH BEND3 TYW1 VAPB SLC25A18 CACNG1 METTL9 PSMB3 LINC00092 IL15 MMS19 OR10G3 TANK PPP1R9B
ALDH1A2 CTSK UGDH SNRPB OR2Z1 HSD17B12 VPS37C THRB DPP9 LSM14A WNT8A UCK2 KCNA6 ANKRD26P1 SPDYE6 SLC38A12 BMF PPP4R3A INO80 KIF9-AS1 MAGED1 HIP1R SLC14A1 CHST11 LARGE1
PTGIS TTLL6 RAB40B ENPP7 SEPHS1 SFTPB VSTM2B TESC WEE1 NXPH3 RNF19B NT5C2 CRAT NIPAL4 RRM1 FOXJ2 IFNAR1 MDM2 CFAP53 BCL7A UQCC1 VCF2 LARP1B OPRD1 FRG1
NLRP12 DNAJB13 IFT122 SIAH1 PSEN1 APOOL SETDB1 PDE9A MYCNOS SMG1 GNB1 SYNJ2 HTR5A FGF23 CTDSP2 NF1 JARID2 FRMD6 GYG2 ACTR3 SNED1 KRT19 NFKBIB SDC2 USP46
ATF1 MIA2 KIN USP12 HECW2 ALOX12 OR10P1 RIOK1 ARMCX4 LTBP1 GTF2A1L ROGDI DYNLT2B DAGLB CEBPG PI4KB ANAPC13 ELMO1 PNPT1 NAV2 OR6F1 ATAD2B MIR663B RBM4B ACTG1
EPPK1 ZCCHC7 CYP2B7P IER3 P4HA3 MIR139 PRDM7 MYO1G CD99P1 ZBTB14 JAZF1 AMPH CELF2 DDX52 MRPS9 MPND KIF13A AGER AP3M2 KCTD4
